Organism: Mus musculus
Source: miEAA, miRWalk GO mature

microRNAs (54):
- mmu-miR-29a-3p
- mmu-miR-758-3p
- mmu-miR-181b-5p
- mmu-miR-205-5p
- mmu-miR-24-3p
- mmu-miR-425-5p
- mmu-miR-223-3p
- mmu-miR-297a-5p
- mmu-miR-451a
- mmu-miR-149-5p
- mmu-mir-132
- mmu-miR-26a-5p
- mmu-miR-17-5p
- mmu-miR-541-5p
- mmu-miR-19b-3p
- mmu-miR-486a-5p
- mmu-miR-18a-5p
- mmu-miR-362-5p
- mmu-miR-148a-3p
- mmu-miR-324-3p
- mmu-miR-199a-5p
- mmu-miR-9-5p
- mmu-miR-133a-3p
- mmu-miR-1a-3p
- mmu-miR-124-3p
- mmu-miR-195a-5p
- mmu-miR-132-3p
- mmu-miR-136-5p
- mmu-miR-20a-5p
- mmu-miR-214-3p
- mmu-let-7b-5p
- mmu-miR-301b-3p
- mmu-miR-22-3p
- mmu-miR-217-5p
- mmu-miR-21a-5p
- mmu-miR-883a-5p
- mmu-miR-340-5p
- mmu-miR-96-5p
- mmu-miR-15a-5p
- mmu-mir-29a
- mmu-miR-134-5p
- mmu-miR-30e-5p
- mmu-miR-216a-5p
- mmu-miR-184-3p
- mmu-let-7d-5p
- mmu-miR-34b-5p
- mmu-miR-212-3p
- mmu-miR-190a-5p
- mmu-miR-31-5p
- mmu-miR-181a-5p
- mmu-mir-137
- mmu-miR-122-5p
- mmu-miR-29b-3p
- mmu-miR-7b-5p

microRNA set: GO0042995 cell projection
